Organism: Macaca mulatta
Source: Gene Ontology annotations
Aspect: biological process
Evidence codes: IBA biological aspect of ancestor; IEA electronic annotation; ISS sequence or structural similarity

Genes annotated directly (4):
- CANT1 (calcium activated nucleotidase 1): involved in, IEA; IBA
- CHST8 (carbohydrate sulfotransferase 8): involved in, IBA; IEA
- BMPR2 (bone morphogenetic protein receptor type 2): involved in, ISS
- BMPR1B (bone morphogenetic protein receptor type 1B): involved in, ISS

Genes annotated directly: involved in, IBA (7):
- CHST10 (carbohydrate sulfotransferase 10)
- CHST13 (carbohydrate sulfotransferase 13)
- FAM20B (FAM20B glycosaminoglycan xylosylkinase)
- CHST12 (carbohydrate sulfotransferase 12)
- B4GALT7 (beta-1,4-galactosyltransferase 7)
- CHST9 (carbohydrate sulfotransferase 9)
- CHST11 (carbohydrate sulfotransferase 11)

Genes annotated directly: involved in, IEA (5):
- B3GALT6 (beta-1,3-galactosyltransferase 6)
- CSGALNACT2 (chondroitin sulfate N-acetylgalactosaminyltransferase 2)
- IGF1 (insulin like growth factor 1)
- XYLT1 (xylosyltransferase 1)
- XYLT2 (xylosyltransferase 2)

Further genes annotated to more specific terms (39):
B3GAT1, B3GAT2, B3GAT3, B3GNT7, CHPF, CHPF2, CHST1, CHST3, CHST6, CHST7, CHSY1, CHSY3, CSGALNACT1, DSE, DSEL, EXT1, EXT2, EXTL1, EXTL3, GLCE, HS2ST1, HS3ST1, HS3ST2, HS3ST3A1, HS3ST4,
HS3ST5, HS3ST6, HS6ST1, HS6ST2, HS6ST3, LOC114673061, NDST1, NDST2, NDST3, NDST4, PXYLP1, SLC35B2, UGDH, UST

GO term: proteoglycan biosynthetic process
The chemical reactions and pathways resulting in the formation of proteoglycans, any glycoprotein in which the carbohydrate units are glycosaminoglycans.
Identifier: GO:0030166
Synonyms: proteoglycan anabolism; proteoglycan biosynthesis; proteoglycan formation; proteoglycan synthesis
Parent terms: is a proteoglycan metabolic process; is a glycoprotein biosynthetic process
Child terms with annotated genes: heparan sulfate proteoglycan biosynthetic process (24); keratan sulfate proteoglycan biosynthetic process (3); chondroitin sulfate proteoglycan biosynthetic process (20); dermatan sulfate proteoglycan biosynthetic process (6)
